Set: PMC7982415 F4
Species: Homo sapiens
Database: Enrichr library PFOCR Pathways 2023
Study: PMC7982415
Set type: genes read from a pathway figure of a published paper
Resource: https://pfocr.wikipathways.org/

Genes (27):
- AIM2 (absent in melanoma 2)
- CASP1 (caspase 1)
- CASP4 (caspase 4)
- CASP5 (caspase 5)
- GSDMD (gasdermin D)
- IFI16 (interferon gamma inducible protein 16)
- IFI203
- IFI203-PS
- IFI204
- IFI205
- IFI206
- IFI207
- IFI208
- IFI209
- IFI211
- IFI213
- IFI214
- IL18 (interleukin 18)
- MNDAL
- NLRP3 (NLR family pyrin domain containing 3)
- NLRP4 (NLR family pyrin domain containing 4)
- NLRP4C
- NLRP4E
- NLRP6 (NLR family pyrin domain containing 6)
- NLRP7 (NLR family pyrin domain containing 7)
- TAB1 (TGF-beta activated kinase 1 (MAP3K7) binding protein 1)
- TAB2 (TGF-beta activated kinase 1 (MAP3K7) binding protein 2)
